# acidemia

Organism: Homo sapiens
Source: Harmonizome dataset GeneRIF Biological Term Annotations
Set type: biological term
Association: gene-biological term associations from literature-supported statements describing functions of genes
Measurement: association by literature curation

Genes (11):
- NOS1 (nitric oxide synthase 1)
- IVD (isovaleryl-CoA dehydrogenase)
- HCFC1 (host cell factor C1)
- MMAB (metabolism of cobalamin associated B)
- ADRA2A (adrenoceptor alpha 2A)
- MMUT (methylmalonyl-CoA mutase)
- PCCB (propionyl-CoA carboxylase subunit beta)
- MMAA (metabolism of cobalamin associated A)
- PDP1 (pyruvate dehydrogenase phosphatase catalytic subunit 1)
- PC (pyruvate carboxylase)
- PCCA (propionyl-CoA carboxylase subunit alpha)
